Organism: Macaca mulatta
Source: Gene Ontology annotations
Aspect: biological process
Evidence codes: IEA electronic annotation

Genes annotated directly: involved in, IEA (48):
ALOX5AP, CAT, CLIC1, CP, CYGB, DUOX1, DUOX2, EPX, F6UJ19, GPX1, GPX2, GPX3, GPX4, GPX5, GPX6, GPX7, GPX8, GSR, GSTK1, GSTO1, GSTO2, LPO, LTC4S, MGST1, MGST2,
MGST3, MPO, NXN, PRDX1, PRDX2, PRDX3, PRDX4, PRDX5, PRDX6, PRXL2A, PTGES, PTGS1, PTGS2, PXDN, PXDNL, SELENOT, SESN1, SESN2, SRXN1, TPO, TXNRD1, TXNRD2, TXNRD3

Further genes annotated to more specific terms (11):
SOD1 APOA4 PARK7 CCS NQO1 SOD3 MB A0A5F8AKU6 MT3 SOD2 NOS3

GO term: cellular oxidant detoxification
Any process carried out at the cellular level that reduces or removes the toxicity superoxide radicals or hydrogen peroxide.
Identifier: GO:0098869
Parent terms: is a cellular detoxification
Child terms with annotated genes: removal of superoxide radicals (14); cellular detoxification of hydrogen peroxide (1)
